Organism: Gallus gallus
Source: Gene Ontology annotations
Aspect: biological process
Evidence codes: IBA biological aspect of ancestor; IEA electronic annotation; ISS sequence or structural similarity

Genes annotated directly (6):
- GATA3 (GATA binding protein 3): involved in, ISS; IEA
- CCDC125 (coiled-coil domain containing 125): involved in, IBA; IEA
- CRK (CRK proto-oncogene, adaptor protein): involved in, IEA
- AP1AR (adaptor related protein complex 1 associated regulatory protein): involved in, IEA
- SLC9A3R1 (SLC9A3 regulator 1): involved in, IEA; ISS
- FRMD5 (FERM domain containing 5): involved in, IEA

Further genes annotated to more specific terms (113):
A0A8V0XYB6, A0A8V0XYT9, A0A8V0YHD2, A0A8V0YNK0, A0A8V0Z084, A0A8V0ZCF9, ADARB1, ADGRG1, ADIPOQ, ADIPOR1, ADORA3, ANGPT2, ANGPT4, ATP2B4, BCR, BMP10, BMPR1A, C5, CARD10, CCN3, CD74, CDH1, CDH11, CDH2, CHRD,
CLDN19, CLDN5, CORO1B, CYP1B1, DAB2IP, DACH1, DAG1, DLC1, DLG5, DLL4, DNAJA4, DPEP1, DUSP1, DUSP10, DUSP22, EMILIN2, EPHA1, EPHA4, FAM60A, FIGNL2, HYAL2, IGFBP5, ITGB1BP1, JAG1, JUP,
KANK1, KRIT1, LDLRAD4, LIMA1, LOC121109863, LRCH1, MACIR, MAPK15, MEF2C, MEOX2, MIF, MIIP, MITF, MMRN2, NAV3, NEXMIF, NGFR, NOG, NOTCH1, PDCD10, PFN2, PHLDB2, PLCB1, PODN, PTEN,
PTPN23, PTPRG, PTPRK, PTPRR, PTPRT, PTPRU, RAC1, RAP2A, RAP2B, RECK, RGCC, RIPOR2, RNF20, ROBO1, SCAI, SERPINB1, SFRP1, SFRP2, SLIT2, SPRED1, SRGAP1, SRGAP2, SRGAP3, STAP1, STC1,
STK24, STK26, SULF1, TBX5, TBXA2R, THBS1, THY1, TNFAIP6, TP53INP1, TRIB1, VASH1, WDR63, ZMYND8

GO term: negative regulation of cell motility
Any process that stops, prevents, or reduces the frequency, rate or extent of cell motility.
Identifier: GO:2000146
Synonyms: negative regulation of cell locomotion; negative regulation of movement of a cell
Parent terms: is a negative regulation of locomotion; is a negative regulation of cellular process; is a regulation of cell motility
Regulates: negatively regulates cell motility
Child terms with annotated genes: negative regulation of cell migration (113)
